Organism: Mus musculus
Source: miEAA, GO Annotations indirect mature

microRNAs (46):
- mmu-miR-24-3p
- mmu-miR-466o-3p
- mmu-miR-207
- mmu-miR-425-5p
- mmu-miR-3064-5p
- mmu-miR-466e-3p
- mmu-miR-184-3p
- mmu-miR-297b-3p
- mmu-miR-466d-3p
- mmu-miR-466e-5p
- mmu-miR-466b-3p
- mmu-miR-466m-3p
- mmu-miR-466a-5p
- mmu-miR-124-3p
- mmu-miR-133a-3p
- mmu-miR-466c-3p
- mmu-miR-5125
- mmu-miR-19b-3p
- mmu-miR-466p-5p
- mmu-miR-466a-3p
- mmu-miR-26a-5p
- mmu-miR-1943-5p
- mmu-miR-1b-5p
- mmu-miR-466i-5p
- mmu-miR-9-5p
- mmu-miR-511-3p
- mmu-miR-30e-5p
- mmu-let-7d-5p
- mmu-miR-134-5p
- mmu-miR-340-5p
- mmu-miR-883a-5p
- mmu-miR-3085-3p
- mmu-miR-467g
- mmu-miR-451a
- mmu-miR-466d-5p
- mmu-miR-182-5p
- mmu-miR-1187
- mmu-miR-466l-5p
- mmu-miR-149-5p
- mmu-miR-466p-3p
- mmu-miR-466k
- mmu-miR-301b-3p
- mmu-miR-1198-5p
- mmu-miR-181a-5p
- mmu-miR-324-3p
- mmu-miR-466n-5p

microRNA set: dopamine receptor signaling pathway (GO:0007212)
